GO term: nervous system development
Species: Drosophila melanogaster
Database: Gene Ontology annotations
Description: The process whose specific outcome is the progression of nervous tissue over time, from its formation to its mature state.
Identifier: GO:0007399
Parent terms: is a system development; is a animal gross anatomical part developmental process
Child terms with annotated genes: ensheathment of neurons (12); synapse assembly (78); central nervous system development (296); stomatogastric nervous system development (2); peripheral nervous system development (54); nerve development (8); neurogenesis (874); synapse maturation (8)
Aspect: biological process
Further genes annotated only to more specific terms: 962
Evidence codes: IBA biological aspect of ancestor; IDA direct assay; IEA electronic annotation; IEP expression pattern; IGI genetic interaction; IMP mutant phenotype; ISS sequence or structural similarity; NAS non-traceable author statement; TAS traceable author statement

Genes annotated directly (54):
- abd-A (abdominal A): involved in, IMP PMID:12546817; IMP PMID:16049114
- ac (achaete): involved in, TAS PMID:12815726; TAS PMID:1525829
- Acsl (Acyl-CoA synthetase long-chain): involved in, IMP PMID:19617635
- Alp4 (Alkaline phosphatase 4): involved in, IEP PMID:10628988
- ap (apterous): involved in, IMP PMID:10751171; TAS PMID:12593977
- Apc2 (Adenomatous polyposis coli 2): involved in, IDA PMID:10491393; IBA
- ase (asense): involved in, IGI with ac PMID:8978666; IGI with sc PMID:8978666
- ato (atonal): involved in, TAS PMID:8060613
- beta-Spec (beta Spectrin): involved in, IMP PMID:20573981
- CG13001 (uncharacterized protein): involved in, ISS; IBA
- Chi (Chip): involved in, IMP PMID:10751171; IBA
- comm (commissureless): involved in, TAS PMID:12079765
- dlg1 (discs large 1): involved in, IMP PMID:11117747; IBA
- Doa (Darkener of apricot): involved in, IMP PMID:7926721
- dom (domino): involved in, IMP PMID:39708813
- elav (embryonic lethal abnormal vision): involved in, NAS PMID:9642172
- Es2 (Es2): involved in, ISS PMID:9499415
- exex (extra-extra): involved in, TAS PMID:12593977
- fog (folded gastrulation): involved in, IMP PMID:17560973
- FucTA (alpha1,3-fucosyltransferase A): involved in, IMP PMID:21203496
- glec (gliolectin): involved in, IEP PMID:11714683; IMP PMID:11714683
- grh (grainy head): involved in, IMP PMID:16049114
- gro (groucho): involved in, IMP PMID:1427039
- hop (hopscotch): involved in, IMP PMID:14654218
- hry (hairy): involved in, TAS PMID:12815726
- Hsc70-4 (Heat shock protein 70 cognate 4): involved in, IMP PMID:9056770
- InR (Insulin-like receptor): involved in, IMP PMID:7628438
- l(2)gl (lethal (2) giant larvae): involved in, IMP PMID:11117747
- Lapsyn (Leucine-rich repeat activity-regulated protein at synapses): involved in, IMP PMID:21422168
- Lar (Leukocyte-antigen-related-like): involved in, IMP PMID:12972609; IBA
- Lim3 (Lim3): involved in, TAS PMID:12593977
- mnb (minibrain): involved in, IMP PMID:7857639
- neur (neuralized): involved in, IMP PMID:11180964
- Nos (Nitric oxide synthase): involved in, IMP PMID:15832386
- oc (ocelliless): involved in, TAS PMID:10049527
- Pp1-87B (Protein phosphatase 1 at 87B): involved in, IMP PMID:8224813
- Ptp52F (Protein tyrosine phosphatase 52F): involved in, IMP PMID:17560973
- Rab5 (Rab5): involved in, IMP PMID:12743108
- Rbfox1 (RNA-binding Fox protein 1): involved in, IEA; IBA
- repo (reversed polarity): involved in, IMP PMID:7768175
- Rfx (Rfx): involved in, IMP PMID:12403718
- sc (scute): involved in, TAS PMID:12815726; IGI with sisA PMID:1900130
- sca (scabrous): involved in, IGI with N
- shg (shotgun): involved in, IMP PMID:15183719
- sol (small optic lobes): involved in, IMP PMID:1714593
- SoxN (SoxNeuro): involved in, IMP PMID:12183372; IMP PMID:12183374
- stai (stathmin): involved in, IMP PMID:11854423
- Stat92E (Signal-transducer and activator of transcription protein at 92E): involved in, IMP PMID:14654218
- Tip60 (Tat interactive protein 60kDa): involved in, IMP PMID:21494552
- tou (toutatis): involved in, IMP PMID:16141224
- unc-119 (unc-119): involved in, IGI with WB:WBGene00006843 PMID:10858820
- wupA (wings up A): involved in, IMP PMID:1899228
- zfh1 (Zn finger homeodomain 1): involved in, IEP PMID:1680377
- zfh2 (Zn finger homeodomain 2): involved in, IEP PMID:1680377

Genes annotated directly: involved in, IEA (14):
Hml, otk2, tin, HLH4C, LpR2, inv, CG32532, futsch, Ankle2, robo2, robo1, en, uif, eys

Genes annotated directly: involved in, IBA (22):
- axo (axotactin)
- Ppt1 (Palmitoyl-protein thioesterase 1)
- Gfrl (Glial cell line-derived neurotrophic family receptor-like)
- Nrx-IV (Neurexin IV)
- gsb (gooseberry)
- Poxn (Pox neuro)
- SP2353 (SP2353)
- Apc (APC-like)
- tkv (thickveins)
- prd (paired)
- Bap55 (Brahma associated protein 55kD)
- kon (kon-tiki)
- babo (baboon)
- gsb-n (gooseberry-neuro)
- Nrx-1 (Neurexin 1)
- usp (ultraspiracle)
- frtz (fritz)
- sick (sickie)
- Usp20-33 (Ubiquitin specific protease 20/33)
- in (inturned)
- Imp (IGF-II mRNA-binding protein)
- svp (seven up)
